sialuria
Caenorhabditis elegans, Alliance of Genome Resources disease annotations

A lysosomal storage disease characterized by increased sialic acid in the urine.

Identifier: DOID:3659
Synonyms: Finnish Type Sialuria; Finnish type sialurias; NSD; Salla Disease; SD; Sialic Acid Storage Disease
Parent terms: is a Lysosomal Storage Diseases, Nervous System
Evidence codes: IEA electronic annotation

Associated genes (2):
- slc-17.2 (putative transporter slc-17.2): implicated via orthology, IEA based on SLC17A5 (Hsa), Slc17a5 (Mmu)
- slc-17.1 (Sialin): implicated via orthology, IEA based on SLC17A5 (Hsa), Slc17a5 (Mmu)
